Organism: Homo sapiens
Source: Harmonizome dataset Klijn et al., Nat. Biotechnol., 2015 Cell Line Gene Expression Profiles
Set type: cell line
Association: gene-cell line associations by differential expression of gene across cell lines
Measurement: gene expression by RNA-seq

High expression (1537):
NNT-AS1, MINDY3, COX6A1, DPM3, GRK4, ZNF57, ODAD3, LOC646471, ECM1, CIAO2A, DLEU2L, BOLA3, IBTK, CACNB2, PAIP2B, OSBPL2, CABLES2, ACMSD, ACP2, TMEM116, MINDY1, HSPA12B, SLC49A3, CCNT2-AS1, GFM2,
IMMT, UQCRC2, IDH3A, TTC13, COQ9, DECR1, PRADC1, LOC100506282, NCR3LG1, AFTPH, JTB, KRTCAP2, SUCLG1, MRPL35, ACADS, RUSC1-AS1, ARMH4, TMEM161B, ATP5F1D, MTX1, TNFSF13, PFKFB2, NNT, NDUFAB1, CS,
HADHB, SDHA, TIMM17A, TMEM147, CTSL, HAX1, ABHD18, C6orf136, IDI2-AS1, UQCRB, COA3, ATP1A3, SLC43A1, ZNF165, NDUFB10, CSAD, GALK2, CCPG1, HLA-J, GOT1, ATP5PO, DNAAF4-CCPG1, CYCS, TNFSF12-TNFSF13, UQCRC1,
LDHD, NDUFV1, ADRM1, FTO, TANGO2, PRRC1, FDPS, DNAJA3, CACNB4, ATP6V1C2, UBE2Q1, SCAMP3, CCNP, PRCP, BAIAP3, CYP27B1, FAM184B, UQCRFS1, COX5A, DDTL, DDT, DEPDC5, MMUT, IDI1, GCSHP3,
SCOC, ZNF587B, NDRG2, FN3K, MTRNR2L2, NOSTRIN, RNASE4, SSR1, MDH1, HSPA4L, GBA1LP, TNRC6C, ZNF44, CPS1, PMM2, NAGPA, NDUFS1, LOC100506469, LOC100510710, PLEKHH2, LTAP1, SIL1, SDHC, NDUFA5, SPIRE1,
EMC7, GFPT1, NUCB2, HCP5, GOT2, NADK2, RPS21, C8G, SLC25A3, BAG1, ODR4, CGREF1, ITFG1, CCDC152, MPC1, COQ3, CCNJL, HCN3, ANG, YIPF3, LOC145837, ATP5MC3, CA13, MIR4691, NUCB1,
BCKDK, TTC17, ACAT1, UMAD1, HYKK, MMACHC, TRIM27, MRPL15, BABAM2-AS1, MRPS21, MCRIP2, AUP1, PSMB8, TMEM70, HSD17B12, MT-TD, TARS2, OSBPL1A, CERS2, SUCLA2, LYSMD1, SLC25A39, BOLA1, MAP3K15, GHITM,
HYAL1, DHRS7, RNF14, LMBRD1, ATP8A1, HTATIP2, TMEM9B, SAT2, LOC100128077, PHYH, MFSD8, FBXO25, SNX27, AFAP1-AS1, LGALSL, NUDT12, GNPTG, BACE2, AP5M1, NDFIP1, HIGD1A, LARP1B, C3orf18, SLC26A1, GBA1,
ZNF480, ATP5F1B, SELENOP, TMEM263, CHPT1, DNASE1, SLC39A1, SLC39A7, HLA-F, ZNF808, PGP, CRYZ, CLPB, DLAT, CFAP126, NLRC5, MAP4K3, CARD6, MRAP, SYNE4, FAHD1, SLCO4A1-AS1, LAMA5, JADE1, MTFR1L,
LOC100130705, ZBTB7B, COX10, RETSAT, PDPK1, BTBD9, ETFDH, ABCG5, METRN, SLC35B2, PDHA1, HACL2, TMED3, CDR2, MT-TS1, C15orf61, ARNT2, PRRG2, PREPL, HCFC2, CANX, SLC39A8, CYB5R1, CELA2B, SRP72,
RASD1, SLC46A3, GGCX, URB1, SLC50A1, TMEM208, MRPS30, MT-TT, PLA2G12A, CPEB3, RDH13, URAHP, ALG8, DHCR7, CREB3L1, MANBA, C18orf32, GPR108, IQCH-AS1, ZSCAN12P1, GABPB2, EEF2K, AKAP19, SRRM3, SLC5A2,
CRELD2, NME7, MCEE, UQCRQ, ATP5F1C, CDIPT, CLPTM1, ELOVL7, LOC728975, SPTBN4, NPR3, GUF1, PDIA6, CIART, DNAJC3, PPTC7, AACS, VWA8, GIPR, ERVK13-1, RILP, SERPINI1, LRRC73, RUSF1, HSD17B8,
SIAH1, OXNAD1, PTCD3, NEU1, MTUS1, DRC4, OVGP1, ACO2, LMAN1, NDUFAF7, ECI1, FAM81A, NUDT8, SLC30A9, LGR4, BPNT2, COPB1, FOSL2, KRTCAP3, SLC5A10, SCN1B, FLVCR1, COMTD1, DLD, BABAM2,
AKR7A3, COX7C, LOC100507487, SLC35F6, PFKM, MPDU1, COX14, RNF167, LOC100507577, DNAJC27, SH3YL1, TTC39C, ARL1, PCBD2, TMEM184C, MVK, SLC41A2, BCKDHB, CAST, PIP4P2, TBC1D30, ZSCAN12, TCP11L2, ERLEC1, ACADM,
ACSS1, NDUFA9, COXFA4, KCP, CCDC149, CTSF, NUDT9, SACK1G, NDUFS2, YJU2B, TADA2B, ADAM15, UGP2, FASTKD1, NDUFS4, ZDHHC23, MCOLN1, MT-TE, MRPL19, SYCP3, SEC23B, RAB10, COX4I1, POLR3E, EARS2,
PKIB, TARS3, AIFM1, ACACB, NDUFA10, TSPAN3, PDXDC1, TMED2, PDE8A, FLAD1, RHOT2, GOLPH3L, LOC728613, NUDT19, MRPL34, USP35, USP36, MT-TF, MAGIX, TSPAN13, RPPH1, PIERCE2, ZNF823, APH1A, ATG4D,
STARD5, SPON2, AKTIP, LAMB1, RNF103, MT-TL1, ENSA, MT-TV, RUNDC1, HAGHL, ZNF181, TM9SF2, RPRD2, OXCT1, PIGB, MRPS24, YIPF2, ALG1, TMEM86A, ATAD2B, WNT10B, MTRNR2L8, RAB1A, SRPRB, NRG4,
ROM1, CTSA, TMEM214, MRPL9, SPATA25, LOC100294145, TBC1D8B, NXPH4, LOC145783, HCG18, SLC2A11, MLX, RAD9A, SERHL2, TM9SF1, SLC25A23, NIPA2, MICA, COG7, UQCC6, DERL2, CIAO3, ESRRA, SNORA53, PLIN5,
HLA-H, CPD, TTC39A, RAB26, MT-TP, LOC100506860, NUDT3, CES3, ACADVL, UNC5CL, NDUFS3, KIAA0513, FA2H, C17orf107, URGCP-MRPS24, TMC5, PLEKHB2, SDHB, ABCA12, NSF, NDUFC2, COA6, VPS72, SDF2L1, ATP5MC1,
TMED10P1, UNC45A, CHP1, RAB17, UBA5, TBC1D14, COX6B1, INTS4, SPAG5-AS1, THEM4, TMBIM4, ZNF283, DHRS7B, RN7SK, PKLR, MTFR1, HOOK1, EXD2, RRAGD, GNS, COX7B, UBR2, NFS1, LAPTM4B, MIR616,
SUPT7L, NDUFC2-KCTD14, MIA3, SLC2A4, FLVCR1-DT, NR4A2, LRPPRC, NR3C2, RETREG1, RAP1GAP, MTRNR2L1, OSBPL9, GP6, SOCS2, VPS13D, ATP1B1, NOL10, PHKB, NDUFA3, TBC1D31, IGDCC4, PCCA, WBP1, DENND4B, NDUFS8,
ARNT, CREB3L4, ETFA, PPP1R11, APOL2, NDUFS7, CC2D1A, TP53INP2, MCF2L, ZNF852, MT-ND4L, MON2, TMEM167A, CYC1, MRPL53, CLEC16A, RASA4CP, ACADSB, KDELR3, NUDT22, ZNF664, PDSS1, SLC6A6, DLST, LOC100129931,
CPNE3, RNF207, CHCHD10, LYPLA1, ZNF564, ALG5, LCMT1, ALG12, PIP5K1A, SDHAP3, SLC35B1, C5, TOM1, AAK1, RMRP, FBXO9, DCTN5, FCSK, UQCR10, FLVCR2, EIF4E3, LITAF, SGK2, GSPT1, SEC62,
DCTN2, HSP90B3P, TMC4, OTUD7B, SFXN4, PI4KB, HLA-C, TMEM129, SEC24A, OAZ3, ZNF687, SLC26A5, SMCO4, ARV1, CC2D2A, PSMD4, ECSIT, MCTP1, ATP2A2, ATP5PB, COX7A2, SLC29A2, RGS11, H2BC15, MPP7,
NIPAL2, TPCN2, PDHX, GOLPH3, AKT2, MTX2, ATP6V0C, ADIPOR1, DNAJC10, AKR7L, SNX22, ABHD3, COX6C, TMEM267, HEXA, ZSCAN9, EIF3K, NDUFB1, BLTP2, SLC25A10, PCDHB9, REEP5, AUH, VWA7, ADISSP,
VPS45, PITPNM1, PPM1H, SETDB1, SLC3A1, NDUFB9, NDUFA6, BBS1, SELENOI, NDRG3, ATP5PF, BTN3A3, EMC4, MT-TY, STN1, UEVLD, ATPSCKMT, PRDX2, MT-TA, ZNF552, LOC100134368, CYP1B1, SEL1L3, PRKAR1A, SLC25A11,
MIR4647, NAGLU, SLC19A2, MAP3K21, CEP152, ACSM3, GDF15, DCPS, RDH14, MT-TC, TDRKH, ADAR, RAB2A, HADHA, TACC2, LLGL2, CYB5D1, CD14, ANXA9, PPP2R5A, TMED9, PVT1, ABCC4, ZNF292, TRIQK,
ISCU, MLKL, GAK, SLF1, C1orf56, TMED7, MTIF2, EFNA1, LARP4, MYL5, PDIA3, SYNGR3, ARIH1, BTN3A1, GDE1, PDSS2, TNFRSF10C, ATG4A, TACO1, ZNF605, MIR1204, RNF19A, CLN8, WWP1, EML5,
TUFM, PAFAH2, PTRHD1, HOOK2, CEMIP2, PCYOX1, RAB3IP, SLC25A12, HSD3B7, SEPHS2, CGN, PGCKA1, MRPS5, NT5C1B-RDH14, RHPN2, NDUFC1, RABAC1, UQCC5, NOL3, ABCC2, ZNF629, VPS9D1, UBA6-DT, MAEA, RELT,
PTP4A1, ZDHHC24, AKAP9, RPS6KB2, SPRING1, GOLM1, ELAPOR1, CISD1, PTPDC1, SYNJ2BP, SLC39A13, CPT1A, RBCK1, OTUD6B-AS1, SECTM1, SNAPIN, HIP1R, CMTM4, TMX2, PGAP6, SLC30A6, ZNF616, MFSD1, PIM3, SPCS2,
H2BC20P, HERPUD1, LMBR1, MYSM1, DNAJC4, ATP5F1E, ATP5F1A, DCXR, HID1, RAB6A, UBE2B, RNA28S5, HEXB, MIEF1, MYLK3, ISOC2, GRAMD4, SMIM22, DNAJC22, KGD4, USO1, ACBD5, NECAB3, CPLX1, ZDHHC11,
LNX1, LYRM7, LINC00482, ZNF252P, ABHD12, AP3B1, STX18, TMPRSS6, MGAT5B, LOC440028, B3GALNT2, APOO, CMC2, TRMU, PPIB, CYP51A1, TAP1, MANF, EXOC3, ELMO3, IAH1, RTKN, YIF1A, CLN3, MT-TQ,
TENT5A, MT-ND5, ITGB1BP1, LYSMD3, NDUFAF4, PPP3CC, BRWD1, LNPEP, COQ6, BEGAIN, CYP2R1, ACBD4, LOC728730, CIAPIN1, UQCR11, SCO2, TTLL12, OPLAH, RAB3D, NARS2, NEURL2, AMPD3, SNAPC5, CCDC78, SREBF1,
ABCD3, ACSS2, LAMTOR1, GPI, ZNF638-IT1, ZNF638, TRAP1, SLCO4A1, MRPS34, MED9, CD46, ZNF226, TPP1, OCIAD1, GSTM4, BIVM, KDELR1, CTSC, ZNF444, VPS54, ADSS2, AK3, MT-TM, BLTP3B, C5orf22, CFAP96,
MT-TI, SYNGR1, CLK2, LRRC37A6P, PACSIN2, DCST1, ZNF780B, MIR3652, MUL1, SF3B4, ATPAF1, PDXDC2P, SLC25A18, HLA-G, ISG15, GEM, ALDH1L2, CD2AP, NAPG, WIPI1, PTPN3, TCN2, CASTOR3P, ACSL3, ARHGAP12,
EIF2AK3, ZNF544, OS9, MIR3653, ACY1, SUMF1, TRAF5, GPD1L, LRPAP1, HSPA9, FDX1, NCSTN, NDUFB2, MIR4721, COBLL1, ZDHHC21, RAB30-DT, DRC8, CLUH, MICOS10, FAM86FP, CLPX, PCGF5, FSIP1, ESR2,
MRPL41, MYDGF, ERP44, PDP2, USP46-DT, SLC16A4, THTPA, MIR4461, CDK2AP2, MRPS12, MICOS13, ZNF550, GLRX, ONECUT2, HLA-A, MIA2, SLMO2-ATP5E, CRYBG3, METTL9, EMC3, TXNDC15, GNAL, MYO19, ADCY6, RNR2,
STARD4, METTL23, PDE6G, ST7-OT3, MIR4258, FAM174A, BSCL2, DLEC1, TMEM186, KCTD21, FAM186B, CPEB4, DNHD1, CHRNE, ATP6V0E2, DDX1, SMPD1, YIPF4, MT-TN, SLC25A4, ABHD14A-ACY1, SCP2, BFSP2, ALDH1B1, FNDC3A,
TCAIM, HEATR5A, BET1L, TAPT1-AS1, LRP5L, ERI2, MIPEP, NDUFB3, SIAE, POLD4, GRAMD1C, TSG101, PLPP5, TRIM52, CYP1A1, FITM2, PPP1R13B, DPAGT1, GGH, TMED10, DENND11, RNU2-1, RNU2-2, BDH1, ATP5MK,
BMAL1, HLA-E, FNIP1, ENTREP3, HSP90B1, COG2, GRIP2, FH, TFAP2C, PGRMC2, EMSY, NUMA1, SNORD125, PUS7L, NDUFS6, CMC1, PNPLA7, NUP210L, BLTP3A, MRPS18B, SNRNP25, PBLD, LOC283335, RAB3A, SLC30A5,
PICK1, TUBB1, NDUFA1, ST3GAL4, SRGAP3, UQCRBP1, SLC45A4, MDH2, PSMB8-AS1, NDUFA12, RSKR, TCEA3, DPP8, DNAH7, SRPK3, AARS2, GYS1, HAGH, CCDC121, MCFD2, MIGA1, AFG3L2, MARCHF6, ALG9, TFCP2L1,
DYSF, SLC25A13, TMEM63B, COA1, SLC1A1, ZNF527, SAMM50, UAP1L1, LOC100128653, INPP5J, POLR3B, SLC2A1-DT, GLIS3, ZNF141, SLK, DNAJB9, KIAA0319L, NDUFB2-AS1, CARD14, GATAD2B, SLC27A5, FUT2BP, ATP5PD, NDRG4, RPL17-C18orf32,
CYFIP2, GPAT2, SBF2-AS1, PHEX, PSMB4, MTFMT, PXMP4, VDAC1, TMEM63A, SLC4A8, GLIPR1L1, CCDC47, HLA-DMA, RPN2, COQ10A, CIAO1, NQO2, CARNMT1, GATB, MT-ATP8, PDIA3P1, LPIN3, LRTOMT, GNPNAT1, FAHD2A,
NMB, INO80B-WBP1, DBT, SMIM14, PDZD8, ZNF841, GMCL1, GPS2, POLR3H, MRPL21, UBAP2L, EEF1AKMT3, SNORD59A, EEIG1, DGCR6, SLC38A1, PPARA, DANCR, QDPR, DERL3, SMG1P3, TRIM2, MZF1, PRPSAP1, DNAH5,
RB1CC1, ZNF10, KCNQ1OT1, TMEM38B, ST7-AS1, ANKRD12, NDUFAF5, RNASEK, RAPGEF4, PLD3, SLC18A2, MIR3934, CDIP1, CPTP, CMBL, STAT3, ACTR10, AMACR, PMP22, DHDDS, FAM20A, XPNPEP3, RINT1, HEXA-AS1, CPEB2,
LOC100505666, ST7-AS2, LAMB2, C4A, GLI4, MT-ATP6, XBP1, VPS36, RPP25, DSG2, ANO8, DHRS11, SPON1, PNKP, MPC2, LOC100133331, HDDC3, PNPT1, FAM227B, MTPAP, TMED7-TICAM2, PCTP, ALOXE3, TUFT1, PREB,
SELENBP1, KRT10-AS1, MIEF2, LINC00957, MYLIP, COPE, C4B, QPRT, CHML, COX5B, ROCK2, DDIT3, PNPO, WASL, SLC61A1, ZNF587, C1QTNF3-AMACR, EDEM2, LINC00963, TMEM38A, COX20, TRIM72, COA4, C4B_2, ABCA5,
SEL1L, TIMM10B, GPAA1, CASP9, PITPNA-AS1, MT-ND6, MBLAC2, LRRC37A4P, HTATSF1P2, GALM, CRAT, TRAF6, FABP6, NDUFA8, GRPEL1, SCNM1, AP1B1, SLC39A9, CKMT2, TRPV1, LRRC1, ASB8, ATP5MF, KMO, ATP5MJ,
RINL, DENND2D, BTBD1, TIMM9, HLA-B, JKAMP, PHYKPL, SP140L, ICA1, TXNDC11, KIF13B, RNF103-CHMP3, DHTKD1, ST7, TJP3, PRR34-AS1, TNFAIP8L2-SCNM1, ABHD14B, SPTSSA, PPA2, STARD10, PIGT, ZMYND12, NCOA1, RND1,
KLHL35, MUC3A, TMEM143, HSD17B4, SPIRE2, HMGCS1, ZNF595, MED7, STAG3, PRDX4, KLHDC2, CLINT1, AHCYL1, GSTK1, CCDC175, SNORD59B, SLC2A13, PTGR2, FKBP2, H2BC21, IMMP2L, LOC90784, GPR157, ZNF37A, SPATA20,
MORN2, SDCBP, TEX261, NFU1, LMAN2, CLN5, BTN3A2, MRPL36, LMBRD2, SNORD1C, LETMD1, PRODH, ZNF112, PMVK, H2BC18, CYB5D2, FASTK, ADI1, LGALS8-AS1, HECW2, ERMP1, SCAMP1, ARFGEF2, SCD, PDE4D,
TRNT1, PDHB, HM13, ATP8B2, SEMA4G, TUBGCP5, RHOU, MALAT1, PIK3R1, VPS52, RASGRF2, FKBP10, ECH1, CBX4, RALGAPB, ZNF280D, CPE, HMOX2, PDE8B, CIB2, GRSF1, RIMOC1, HCG25, PPIC, GALNT3,
GGCT, ARAP1-AS2, MLST8, NEIL1, COPA, SBNO2, UCP2, EEF1A2, TIMCC, HHIPL2, TRAK2, MC1R, PRR15L, RPH3AL, EGLN1, TOB1, FANCF, TEX2, PIGO, ARID5A, NDUFB5, MIR4701, SIK1, FGD4, KCTD12,
ABCG2, CCDC142, C9orf163, SNORA26, SPECC1, ATP6V0B, ESCO1, INTS3, DNAJC25, COX11, NDUFAF6, CEP83, TM7SF3, GLT8D1, LZTS3, TSEN54, JAKMIP3, GCFC2, RILPL1, MROH1, ZNF701, PHF7, MRS2, ARHGEF10L, MOCS2,
YTHDF3, PLPP6, SLC36A4, ASXL2, SLC27A4, SLC30A1, AHCYL2, HNRNPU, SMPDL3B, ARLN, PIP4K2C, FMO5, DAP, TPM3, MRPL33, BOLA3-DT, COPG1, ZNF75A, KIAA0232, BST2, TSLIG3A, PGM3, LETM1, EFNA4, NTHL1,
ISCA1, CSGALNACT1, VARS2, NLRP9, POGZ, ABCA3, DNPH1, SRD5A3, GOLGA5, GPCPD1, NR1H3, CA11, VEGFB, MRPL46, SLC25A16, KIF16B, SS18L1, IGHMBP2, COQ7, NBEA, COX7A2L, NR4A3, VPS53, OGFOD2, ZZEF1,
LOC100288798, VCPIP1, TTC33, TRAM1, ENGASE, FBXO3, ASPNAT, IMPA1, TVP23A, IDUA, EXOC8, LONP2, IQGAP2, ACAD10, SBSPON, CCDC43, SLC7A8, SYNJ1, S100A11, CREB3, ZFP62, SUCLG2, SCAMP5, BLVRB, PDE4B,
PJA2, PDK2, MTND2P28, ETFRF1, CUTA, SUCO, CES2, TMEM260, OXSM, MTDH, FAM114A2, ITGA10, SLC6A16, DTWD2, TASOR2, TRAPPC9, HK2, ACSBG1, MGST3, MIR22HG, CRTC2, LMCD1, CADPS2, IRX5, ETS2,
C4orf33, NAGA, PAG1, NR1I3, PRR34, DCST2, MOSMO, BCL2L2, P3H4, EFCAB10, DENND1C, MRPS14, GAB2, ZKSCAN3, DNAJC21, OLMALINC, LGALS8, CNFN, SLC67A1, SCFD1, PIP4K2A, PRUNE1, NDUFA2, GGA2, MT-TR,
KIAA0319, ERVK3-1, ARRB1, MARS2, FKBPL, TCTN3, SH3TC1, SYVN1, SKIC3, MPP3, VN1R1, NSMF, TRIM3, SEC11C, IBA57, APOE, SCARNA2, MT-TG, IL6R, PPIP5K1, SLC4A5, LOC100130746, CLNS1A, TRIM46, P4HB,
PVRIG, SRRM2-AS1, MIMS1, NEB, VPS50, NBAS, COPZ1, LEMD3, LOC113230, USP3, TATDN3, CACNA1H, AQP11, IFI30, KCTD21-AS1, PBXIP1, ANTKMT, SLC7A2, PHETA2, ARFGAP3, ASB16, NARS1, RASGRP3, KATNAL2, GPX3,
SPCS2P4, DCAF4L1, RFTN1, ZNF576, PDCD10, EPS15L1, PELI3, RBKS, NDUFB7, AAMDC, TMC3

Low expression (89):
- PPIL4 (peptidylprolyl isomerase like 4)
- SNRNP40 (small nuclear ribonucleoprotein U5 subunit 40)
- ZNF280C (zinc finger protein 280C)
- ARHGEF2 (Rho/Rac guanine nucleotide exchange factor 2)
- ATG5 (autophagy related 5)
- ISY1-RAB43 (ISY1-RAB43 readthrough)
- ISY1 (ISY1 spliceosome associated protein)
- PSMB1 (proteasome 20S subunit beta 1)
- TRAF3IP2-AS1 (TRAF3IP2 antisense RNA 1)
- CEP19 (centrosomal protein 19)
- AGO1 (argonaute RISC component 1)
- TBPL1 (TATA-box binding protein like 1)
- U2AF1 (U2 small nuclear RNA auxiliary factor 1)
- ASMTL (acetylserotonin O-methyltransferase like)
- WTAP (WT1 associated protein)
- ZBTB24 (zinc finger and BTB domain containing 24)
- LOC648771 (60S ribosomal protein L12-like)
- FOXP3 (forkhead box P3)
- KATNA1 (katanin catalytic subunit A1)
- TBP (TATA-box binding protein)
- TBC1D25 (TBC1 domain family member 25)
- ZMYM3 (zinc finger MYM-type containing 3)
- TAB2 (TGF-beta activated kinase 1 (MAP3K7) binding protein 2)
- ARL6IP6 (ARF like GTPase 6 interacting protein 6)
- TBX19 (T-box transcription factor 19)
- ARMC2 (armadillo repeat containing 2)
- SPINDOC (spindlin interactor and repressor of chromatin binding)
- MCM9 (minichromosome maintenance 9 homologous recombination repair factor)
- NUP43 (nucleoporin 43)
- KDM4A-AS1 (KDM4A antisense RNA 1)
- DCLRE1B (DNA cross-link repair 1B)
- OTUD5 (OTU deubiquitinase 5)
- TMEM242 (transmembrane protein 242)
- KIF4B (kinesin family member 4B)
- SNIP1 (Smad nuclear interacting protein 1)
- NUP214 (nucleoporin 214)
- TMEM222 (transmembrane protein 222)
- HDGF (heparin binding growth factor)
- SSB (small RNA binding exonuclease protection factor La)
- NASP (nuclear autoantigenic sperm protein)
- PABIR3 (PABIR family member 3)
- ZNF713 (zinc finger protein 713)
- RBMX2 (RNA binding motif protein X-linked 2)
- ZBTB2 (zinc finger and BTB domain containing 2)
- ADH5 (alcohol dehydrogenase 5 (class III), chi polypeptide)
- CCDC34 (coiled-coil domain containing 34)
- ERMAP (erythroblast membrane associated protein (Scianna blood group))
- PAK2 (p21 (RAC1) activated kinase 2)
- RBM8A (RNA binding motif protein 8A)
- B3GALT6 (beta-1,3-galactosyltransferase 6)
- FLJ13224 (uncharacterized LOC79857)
- TAS2R20 (taste 2 receptor member 20)
- RDH5 (retinol dehydrogenase 5)
- SART1 (spliceosome associated factor 1, recruiter of U4/U6.U5 tri-snRNP)
- SCAF8 (SR-related CTD associated factor 8)
- GTF3C5 (general transcription factor IIIC subunit 5)
- KDM4A (lysine demethylase 4A)
- B4GALT5 (beta-1,4-galactosyltransferase 5)
- CATSPERQ (catsper channel auxiliary subunit theta)
- TFE3 (transcription factor binding to IGHM enhancer 3)
- VTA1 (vesicle trafficking 1)
- NECAP2 (NECAP endocytosis associated 2)
- HDAC2 (histone deacetylase 2)
- ACVR2B-AS1 (ACVR2B antisense RNA 1)
- NONO (non-POU domain containing octamer binding)
- FPGS (folylpolyglutamate synthase)
- GJC2 (gap junction protein gamma 2)
- LOC727896
- DPF2 (double PHD fingers 2)
- CRYGS (crystallin gamma S)
- APEX2 (apurinic/apyrimidinic endodeoxyribonuclease 2)
- HNRNPH3 (heterogeneous nuclear ribonucleoprotein H3)
- MORN1 (MORN repeat containing 1)
- MTA2 (metastasis associated 1 family member 2)
- DHRSX (dehydrogenase/reductase X-linked)
- LSM6 (LSM6 homolog, U6 small nuclear RNA and mRNA degradation associated)
- BICD1 (BICD cargo adaptor 1)
- RAET1K (retinoic acid early transcript 1K (pseudogene))
- HNRNPCL1 (heterogeneous nuclear ribonucleoprotein C like 1)
- NAIF1 (nuclear apoptosis inducing factor 1)
- FRA10AC1 (FRA10A associated CGG repeat 1)
- ARID1B (AT-rich interaction domain 1B)
- POLR2D (RNA polymerase II subunit D)
- RHEBL1 (RHEB like 1)
- EIF1AD (eukaryotic translation initiation factor 1A domain containing)
- RCC2 (regulator of chromosome condensation 2)
- VWCE (von Willebrand factor C and EGF domains)
- ODF2 (outer dense fiber of sperm tails 2)
- CFD (complement factor D)

Gene list: NCI-H1395
